histone H3K122 acetyltransferase activity
Canis lupus familiaris, Gene Ontology annotations

Catalysis of the reaction: acetyl-CoA + histone H3 L-lysine (position 122) = CoA + histone H3 N6-acetyl-L-lysine (position 122).

Identifier: GO:0140908
Synonyms: histone acetylase activity (H3-K122 specific); histone acetyltransferase activity (H3-K122 specific); histone H3-K122 acetyltransferase activity; histone lysine N-acetyltransferase activity (H3-K122 specific)
Parent terms: is a histone H3 acetyltransferase activity
Aspect: molecular function
Evidence codes: IEA electronic annotation

Genes annotated directly (1):
- EP300 (E1A binding protein p300): enables, IEA
